mitotic sister chromatid segregation
Candidozyma auris, Gene Ontology annotations

The cell cycle process in which replicated homologous chromosomes are organized and then physically separated and apportioned to two sets during the mitotic cell cycle. Each replicated chromosome, composed of two sister chromatids, aligns at the cell equator, paired with its homologous partner. One homolog of each morphologic type goes into each of the resulting chromosome sets.

Identifier: GO:0000070
Synonyms: mitotic chromosome segregation
Parent terms: is a sister chromatid segregation; is a mitotic cell cycle process; part of mitotic nuclear division
Child terms with annotated genes: mitotic spindle elongation (5); mitotic chromosome condensation (3); mitotic metaphase chromosome alignment (14); mitotic sister chromatid separation (2); mitotic spindle assembly (8)
Aspect: biological process
Evidence codes: IEA electronic annotation

Genes annotated directly: acts upstream of or within, IEA (6):
- B9J08_000628
- B9J08_001009
- B9J08_001348
- B9J08_004934
- B9J08_004970
- B9J08_005347

Further genes annotated to more specific terms (22):
B9J08_001297, B9J08_001654, B9J08_001868, B9J08_002064, B9J08_002072, B9J08_002403, B9J08_002497, B9J08_002503, B9J08_002521, B9J08_002876, B9J08_003034, B9J08_003207, B9J08_003220, B9J08_003368, B9J08_003387, B9J08_003424, B9J08_003856, B9J08_004086, B9J08_004910, B9J08_005042, B9J08_005130, B9J08_005144
